# Disorders of Sex Development

Organism: Homo sapiens
Source: Comparative Toxicogenomics Database

Marker or mechanism genes (5):
- HSD17B3 (hydroxysteroid 17-beta dehydrogenase 3): PMID 17071532
- AKR1C2 (aldo-keto reductase family 1 member C2): PMID 25304492
- LHCGR (luteinizing hormone/choriogonadotropin receptor): PMID 22615892
- AKR1C1 (aldo-keto reductase family 1 member C1): PMID 25304492
- AKR1C3 (aldo-keto reductase family 1 member C3): PMID 25304492

Identifier: MESH:D012734
